Organism: Homo sapiens
Source: Alliance of Genome Resources disease annotations
Evidence codes: IAGP association of genotype and phenotype; IEA electronic annotation

Associated genes (13):
- DZIP1 (DAZ interacting zinc finger protein 1): implicated via orthology, IEA based on dzip1 (Dre)
- FREM1 (FRAS1 related extracellular matrix 1): implicated, IAGP PMID:21507892; IAGP
- FZD5 (frizzled class receptor 5): implicated via orthology, IEA based on fzd5 (Dre)
- LAMB1 (laminin subunit beta 1): implicated via orthology, IEA based on lamb1a (Dre)
- MAB21L2 (mab-21 like 2): implicated, IAGP PMID:25719200 | implicated via orthology, IEA based on mab21l2 (Dre)
- NF2 (NF2, moesin-ezrin-radixin like (MERLIN) tumor suppressor): implicated via orthology, IEA based on Nf2 (Mmu)
- NHEJ1 (non-homologous end joining factor 1): implicated, IAGP
- PAX2 (paired box 2): implicated via orthology, IEA based on pax2a (Dre)
- PTCH2 (patched 2): implicated via orthology, IEA based on ptch2 (Dre)
- SALL2 (spalt like transcription factor 2): implicated, IAGP
- STRA6 (signaling receptor and transporter of retinol STRA6): implicated, IAGP PMID:21901792
- TMEM67 (transmembrane protein 67): implicated, IAGP PMID:29146704
- YAP1 (Yes1 associated transcriptional regulator): implicated via orthology, IEA based on yap1 (Dre)

Further genes annotated to more specific terms (16):
ACTA1 ACTA2 ACTB ACTBL2 ACTC1 ACTG1 ACTG2 ACTL7A C12orf57 CC2D2A IGBP1 PAX6 PIGL POTEKP RPGRIP1L SRD5A3

Disease: coloboma
An eye disease characterized by missing pieces of tissue in structures that form the eye, such as the iris, retina, choroid or optic disc.
Identifier: DOID:12270
Synonyms: agenesis of macula; COI; coloboma of eye; coloboma of iris, choroid, and retina; colobomas; congenital ocular coloboma
Parent terms: is a Eye Abnormalities
Child terms with annotated genes: Kahrizi syndrome (1); Baraitser-Winter syndrome (9); corpus callosum agenesis-intellectual disability-coloboma-micrognathia syndrome (1); renal coloboma syndrome (1); uveal coloboma-cleft lip and palate-intellectual disability (1); COACH syndrome (3); Temtamy syndrome (1); syndromic microphthalmia 14 (1); CHIME syndrome (1); coloboma of optic nerve (1)
